# dorsal convergence (GO:0060030)

Organism: Danio rerio
Source: FishEnrichr library GO Biological Process 2018
Set type: genes annotated to a Gene Ontology biological process

Genes (16):
- zeb2b (zinc finger E-box binding homeobox 2b)
- ryk (receptor like tyrosine kinase)
- has2 (hyaluronan synthase 2)
- zeb2a (zinc finger E-box binding homeobox 2a)
- zbtb4 (zinc finger and BTB domain containing 4)
- mks1 (MKS transition zone complex subunit 1)
- smad5 (SMAD family member 5)
- cdh2 (cadherin 2, type 1, N-cadherin (neuronal))
- gpc4 (glypican 4)
- chrd (chordin)
- acvr1l (activin A receptor, type 1 like)
- afp4 (antifreeze protein type IV)
- wnt5b (wingless-type MMTV integration site family, member 5b)
- lpp (LIM domain containing preferred translocation partner in lipoma)
- vangl2 (VANGL planar cell polarity protein 2)
- bmp2b (bone morphogenetic protein 2b)
